# ZFP37 (ZFP37 zinc finger protein)

Organism: Homo sapiens
Source: ChEA3 tissue library, hematopoietic
Content: genes co-expressed with the factor in samples of this tissue

Co-expressed genes (300):
PLIN1, CPS1, SPDYE18, RP11-455J15.1, AC022819.1, RP1-102E24.6, STYXL2, RP11-467I20.5, RP11-831F12.4, OSTCP8, TNFSF14, TRBV5-6, ZDHHC15, USP49, DNAAF9, AK6P1, FKBP9P1, ZNF969P, ALG1L11P, AC009238.6, RNF41, DGKQ, AC009961.5, BECN1, SDHDP6,
RPS17P13, PSMC1P11, DIRC3, AEBP2, TRBJ1-1, CTD-2021A8.3, TTC7B, RP11-144O23.22, SERPINE3, CCL4, TACC2, HES2, FABP5P4, RP11-606P2.1, RPSAP2, SLC30A6, PIGR, PLCD3, TCEAL1, SMKR1, PTK6, RP1-152L7.8, RP1-296G17.3, RP11-508N12.3, DUSP2,
SLC25A45, PRKN, TTC9, CCDC40, TSPAN10, PLEKHD1, DOCK7, TNNT2, SYCP2L, CA6, KRT18P59, CHST6, RP11-435I10.4, PLA2G4C, SLC28A2, ZNRF3, EIF2S3B, PIGU, UGT1A1, C20orf144, ZNF843, KLF17, POFUT4, NMNAT1, SIM2,
KCNK3, FBXO27, SSTR2, ARHGEF4, LINC00674, CLDN18, TCF23, MOGAT3, RP1-34L19.1, DYDC1, GGT6, RP11-385D13.1, MAS1, SLC25A16, DPH7, STMND1, RP11-617J18.1, DENND2A, RP1-76C18.1, RP11-163E9.1, MAPT, CFAP418, LETM2, TMEM130, ZNF490,
CTRC, XCL2, IL17RD, TRPV3, AC073065.3, RP11-170M17.2, LRRC36, GBP6, CYP2B7P, PRR27, STX8, RP11-382D8.5, RNF207, YWHAQP5, SLC7A14, LYPD5, SULT2A1, CA5A, CYP4F12, GEMIN4, CYP2E1, KLHDC1, AL049794.1, RPL21P122, RP11-354K4.1,
MISO1, KSR2, SNRPCP16, INGX, MDS2, FRMPD1, BMPR1A, PTGIS, FUT2, AC110926.4, DACT3, RP5-961K14.2, RP11-286N22.8, RPS3AP26, CLBA1, SLC51A, HTR1D, SCN3B, OAF, ZNF7, RPS3AP6, SLC22A11, MYO15A, DSG2, ISL2,
SDHAF4, CTD-2547L16.3, SH2D3A, TNF, NPFFR1, SYNPO2L, ORC3, TMPRSS2, SLC6A11, PCDHGB8P, FBLIM1, A1BG, USHBP1, FBXW10, ASB18, RP11-214N15.5, CYP4F8, SAMD5, RBFOX3, AL365202.1, RP11-231P20.2, TRIM6, CPT1C, CELA2A, FAM153B,
SEPTIN4, AC012454.4, PABPC1L2A, PCDHB1, AC016712.1, TFAP4, CATSPERG, DISP2, WNT9B, CACNA1G, IQANK1, ZNF284, PLPP2, FER1L4, RPS3AP5, LPCAT4, CMB9-22P13.1, GJC1, KIR3DX1, PTPN4, IYD, ZNF382, GZMH, DRAXIN, RPL21P119,
DHRS2, HAMP, RUFY2, FMC1, PDE4C, HYAL6P, KLHL35, HCAR1, P2RX5-TAX1BP3, BCAS4, RP11-646I6.3, ODAPH, WTIP, KCNJ6, PSPN, ADAM29, CX3CL1, ZNF711, ERVK3-1, FGD5P1, PGBD5, LRRC74BNL, SCIN, AC079250.1, SLC29A4,
GLB1L3, UQCRHL, RP11-58E21.1, ZIM3, CBFA2T2, AS3MT, SMYD4, TSLIG3C, RNF222, CEP126, WBP2NL, LLNLF-187D8.1, ATP1B4, GREB1, DNM1P51, ABCA8, KCTD19, FLJ42102, MORN3, SLC60A2, CCR4, NLRP8, CFAP74, CASKIN2, STRA6,
NICN1, DBP, GP2, MPLKIP, TLCD2, RP11-618P13.1, RP11-16F15.2, IPO5P1, P3H4, RBM22P2, HAP1, ARMC9, C2orf92, HRH4, FAM9C, INHCAP, RFTN2, ST8SIA1, LGI1, FAM153CP, HMGB1P39, ANKS4B, CHST5, PDLIM3, SLC7A9,
CA13, TYRO3, LEP, LASP1NB, MANSC1, PAK5, COLEC12, PYCR3, MARVELD3, MOBP, FAM9B, CYB5A, ZBTB8B, LRRC74B, C1QTNF6, GLYATL2, PCDHA4, ARPIN, AGMAT, PROM2, SRGAP3, CTDSPL, ZDHHC11B, MKRN9P, ZG16
